juvenile-hormone esterase activity
Drosophila melanogaster, Gene Ontology annotations

Catalysis of the reaction: methyl (2E,6E)-(10R,11S)-10,11-epoxy-3,7,11-trimethyltrideca-2,6-dienoate + H2O = (2E,6E)-(10R,11S)-10,11-epoxy-3,7,11-trimethyltrideca-2,6-dienoate + methanol. A carboxylesterase that hydrolyzes the ester linkage of juvenile hormone.

Identifier: GO:0004453
Parent terms: is a carboxylic ester hydrolase activity
Aspect: molecular function
Evidence codes: IDA direct assay

Genes annotated directly (1):
- Jhe (Juvenile hormone esterase): enables, IDA; IDA PMID:17517331; IDA PMID:30611903

Shown not to apply (1):
- Jhedup (Juvenile hormone esterase duplication): enables, IDA PMID:30611903
